Gene set: pachytene
Species: Homo sapiens
Database: Harmonizome dataset GeneRIF Biological Term Annotations
Description: The cell cycle phase which follows zygotene during prophase I of meiosis, and during which crossing over occurs between a chromatid in one partner and another chromatid in the homologous chromosome. (Gene Ontology, GO_0000239)
Set type: biological term
Association: gene-biological term associations from literature-supported statements describing functions of genes
Measurement: association by literature curation

Genes (8):
- ATR (ATR checkpoint kinase)
- MTA1 (metastasis associated 1)
- SUMO2 (small ubiquitin like modifier 2)
- GTF2A1L (general transcription factor IIA subunit 1 like)
- BRCA1 (BRCA1 DNA repair associated)
- SUMO3 (small ubiquitin like modifier 3)
- PXT1 (peroxisomal testis enriched protein 1)
- H2AX (H2A.X variant histone)
